Organism: Homo sapiens
Source: Rat Genome Database disease ontology annotations
Evidence codes: EXP inferred from experiment; IAGP association of genotype and phenotype; ISS sequence or structural similarity

Genes annotated directly (1):
- F11: EXP from CTD; IAGP from ClinVar; IAGP from OMIM; 51 more

Disease: factor XI deficiency
A hemophilia that is characterized by deficiency of factor XI clotting factor and mild prolonged bleeding, especially of mucosal sites following trauma, and has material basis in homozygous, compound heterozygous, or heterozygous mutation of the coagulation factor XI gene of chromosome 4q35.2.
Identifier: DOID:2229
Synonyms: congenital factor XI deficiency; F11 deficiency; F11-RELATED CONDITION; factor XI deficiencies; hemophilia C; hereditary factor XI deficiency disease
Parent terms: is a autosomal genetic disease; is a hemophilia; is a hemorrhagic disease; is a Inherited Blood Coagulation Disease; is a Coagulation Protein Disorders
